Organism: Homo sapiens
Source: Harmonizome dataset GO Molecular Function Annotations 2015
Set type: molecular function

Genes (7):
DDX3X, IGF2BP1, IGF2BP2, IGF2BP3, LARP1, RARA, RPS14

Gene set: mrna 5'-utr binding
Interacting selectively and non-covalently with the 5' untranslated region of an mRNA molecule. (Gene Ontology, GO_0048027)
Link: http://amigo.geneontology.org/amigo/term/GO:0048027
